Buchnera aphidicola str. Tuc7 (Acyrthosiphon pisum): curated Gene Ontology annotations
Source: UniProt-GOA
Evidence codes: ISS sequence or structural similarity

transaldolase activity (molecular function, GO:0004801)
- tal (Transaldolase): enables, ISS
